nuclear cap binding complex
Homo sapiens, Harmonizome dataset COMPARTMENTS Text-mining Protein Localization Evidence Scores

A conserved heterodimeric protein complex that binds to the 5' terminal cap structure m7G(5')ppp(5')N of nascent eukaryotic RNA polymerase II transcripts such as pre-mRNA and U snRNA. The consists of proteins known as CBP20 and CBP80, binds to cap structures in the nucleus, and is involved in pre-mRNA splicing, 3'-end formation, and RNA nuclear export. (Gene Ontology, GO_0005846)

Set type: cellular component
Association: protein-cellular component associations from automated text-mining of biomedical literature
Measurement: association by text-mining

Genes (45):
NCBP2, EIF4E, PHAX, CTIF, NCBP1, UPF2, SELENOH, MBD5, EIF4G1, HNRNPF, MIF4GD, PARN, SNRPA1, SLC9A7, PCF11, DDX23, XPO1, XRCC5, HFM1, PCYT1A, EIF4A3, RNPS1, DCPS, NOP58, OCA2,
SLBP, SERPINB3, SLC9A6, DCP1A, DCP2, NSMF, NONO, SETD2, DDX47, PABPN1, TYR, TYRP1, NME1-NME2, PABPC1, MX1, AGT, EIF3G, MMUT, AGO2, NME2
